Organism: Homo sapiens
Source: miEAA, NPInter mature

microRNAs (1):
hsa-miR-106a-3p

microRNA set: RP3-405J10.3
